GO term: manganese ion binding
Species: Nakaseomyces glabratus CBS 138
Database: Gene Ontology annotations
Description: Binding to a manganese ion (Mn).
Identifier: GO:0030145
Synonyms: manganese binding; Mn binding
Parent terms: is a transition metal ion binding
Aspect: molecular function
Evidence codes: IEA electronic annotation

Genes annotated directly: enables, IEA (8):
CAGL0D03168g, CAGL0E04356g, CAGL0F02233g, CAGL0J03300g, CAGL0K10846g, CAGL0L04004g, CAGL0L09185g, CAGL0M11220g
